Organism: Homo sapiens
Source: Alliance of Genome Resources disease annotations
Evidence codes: IAGP association of genotype and phenotype

Associated genes (1):
- FOXP2 (forkhead box P2): implicated, IAGP PMID:15877281; IAGP PMID:11586359; IAGP PMID:17033973; 2 more

Shown not to apply (1):
- FOXP2 : not implicated, IAGP PMID:19352412

Disease: speech-language disorder-1
A speech disorder characterized by severe orofacial dyspraxia resulting in largely incomprehensible speech that has material basis in heterozygous mutation in FOXP2 on 7q31.1.
Identifier: DOID:0111275
Synonyms: childhood apraxia of speech; developmental apraxia of speech; FOXP2-RELATED CONDITION; SPCH1; speech and language disorder with orofacial dyspraxia; speech-language disorder type 1
Parent terms: is a autosomal dominant disease; is a apraxia; is a Language Development Disorders; is a speech disorder
